Organism: Drosophila melanogaster
Source: Gene Ontology annotations
Aspect: biological process
Evidence codes: IMP mutant phenotype

Genes annotated directly (1):
- spen (split ends): involved in, IMP PMID:15596016

GO term: establishment of thoracic bristle planar orientation
Orientation along the body surface of bristles, sensory organs originating from a sensory organ precursor cell, such that they all point in a uniform direction.
Identifier: GO:0048106
Synonyms: establishment of body bristle planar orientation
Parent terms: is a establishment of body hair or bristle planar orientation; part of chaeta morphogenesis
